spink5
Homo sapiens, Harmonizome dataset GeneRIF Biological Term Annotations

serine peptidase inhibitor, Kazal type 5. This gene encodes a multidomain serine protease inhibitor that contains 15 potential inhibitory domains. The inhibitor may play a role in skin and hair morphogenesis and anti-inflammatory and/or antimicrobial protection of mucous epithelia. Mutations may result in Netherton syndrome, a disorder characterized by ichthyosis, defective cornification, and atopy. Multiple transcript variants encoding different isoforms have been found for this gene. [provided by RefSeq, Jul 2008] (NCBI Entrez Gene Database, 11005)

Set type: biological term
Association: gene-biological term associations from literature-supported statements describing functions of genes
Measurement: association by literature curation

Genes (6):
- FLG (filaggrin)
- GATA3 (GATA binding protein 3)
- IL31 (interleukin 31)
- KLK7 (kallikrein related peptidase 7)
- SPINK5 (serine peptidase inhibitor Kazal type 5)
- TSLP (thymic stromal lymphopoietin)
